# ZNF566

Organism: Homo sapiens
Source: miEAA, NPInter mature

microRNAs (27):
hsa-miR-330-3p, hsa-miR-181c-3p, hsa-miR-7-1-3p, hsa-miR-132-3p, hsa-miR-30a-3p, hsa-miR-802, hsa-miR-212-3p, hsa-miR-548b-3p, hsa-miR-548j-5p, hsa-miR-548c-3p, hsa-miR-30c-1-3p, hsa-miR-335-3p, hsa-miR-30e-3p, hsa-miR-30d-3p, hsa-miR-1323, hsa-miR-548d-3p, hsa-miR-216a-3p, hsa-miR-181a-3p, hsa-miR-548h-5p, hsa-miR-30b-3p, hsa-miR-559, hsa-miR-548i, hsa-miR-641, hsa-miR-323a-3p, hsa-miR-548a-5p,
hsa-miR-548w, hsa-miR-455-3p
